Organism: Homo sapiens
Source: TFLink, small- and large-scale evidence (part 2 of 5)

Targets, continued:
CXorf58, CXorf66, CXXC1, CXXC4, CXXC5, CYB561, CYB561A3, CYB561D1, CYB561D2, CYB5A, CYB5B, CYB5D1, CYB5D2, CYB5R1, CYB5R3, CYB5R4, CYB5R5, CYBA, CYBC1, CYBRD1, CYC1, CYCS, CYFIP1, CYFIP2, CYGB,
CYLD, CYP11A1, CYP17A1, CYP1A1, CYP1B1, CYP20A1, CYP24A1, CYP26A1, CYP26B1, CYP27A1, CYP27B1, CYP27C1, CYP2A6, CYP2A7, CYP2B6, CYP2E1, CYP2F1, CYP2J2, CYP2R1, CYP2S1, CYP2U1, CYP39A1, CYP3A4, CYP3A43, CYP3A5,
CYP3A7, CYP46A1, CYP4A11, CYP4B1, CYP4F11, CYP4F12, CYP4F2, CYP4F22, CYP4F3, CYP4F8, CYP4V2, CYP4X1, CYP51A1, CYP7B1, CYP8B1, CYREN, CYRIA, CYRIB, CYSRT1, CYSTM1, CYTH1, CYTH2, CYTH3, CYTH4, CYTL1,
CZIB, D2HGDH, DAAM1, DAAM2, DAB1, DAB2, DAB2IP, DACH1, DACH2, DACT1, DACT3, DAD1, DAG1, DAGLA, DAGLB, DALRD3, DAND5, DAO, DAOA, DAP, DAP3, DAPK1, DAPK2, DAPK3, DAPL1,
DAPP1, DARS1, DARS2, DAXX, DAZAP1, DAZAP2, DAZL, DBF4, DBF4B, DBI, DBN1, DBNDD1, DBNDD2, DBNL, DBP, DBR1, DBT, DCAF1, DCAF10, DCAF11, DCAF12, DCAF12L1, DCAF12L2, DCAF13, DCAF15,
DCAF16, DCAF17, DCAF4, DCAF4L2, DCAF5, DCAF6, DCAF7, DCAF8, DCAKD, DCBLD1, DCBLD2, DCC, DCDC2, DCDC2B, DCDC2C, DCHS1, DCHS2, DCK, DCLK1, DCLK2, DCLK3, DCLRE1A, DCLRE1B, DCLRE1C, DCN,
DCP1A, DCP1B, DCP2, DCPH1, DCPS, DCST1, DCSTAMP, DCT, DCTD, DCTN1, DCTN2, DCTN3, DCTN4, DCTN5, DCTN6, DCTPP1, DCUN1D1, DCUN1D2, DCUN1D3, DCUN1D4, DCUN1D5, DCX, DCXR, DDA1, DDAH1,
DDAH2, DDB1, DDB2, DDC, DDHD1, DDHD2, DDI1, DDI2, DDIAS, DDIT3, DDIT4, DDIT4L, DDN, DDOST, DDR1, DDR2, DDRGK1, DDX1, DDX10, DDX11, DDX17, DDX18, DDX19A, DDX19B, DDX20,
DDX21, DDX23, DDX24, DDX25, DDX27, DDX28, DDX31, DDX39A, DDX39B, DDX3X, DDX3Y, DDX4, DDX41, DDX42, DDX43, DDX46, DDX47, DDX49, DDX5, DDX50, DDX51, DDX52, DDX54, DDX55, DDX56,
DDX59, DDX6, DDX60, DDX60L, DEAF1, DECR1, DECR2, DEDD, DEDD2, DEF6, DEF8, DEFB104A, DEFB118, DEFB121, DEFB123, DEFB124, DEFB125, DEFB132, DEGS1, DEGS2, DEK, DELE1, DELEC1, DEMA1, DENND10,
DENND11, DENND1A, DENND1B, DENND1C, DENND2A, DENND2B, DENND2C, DENND2D, DENND3, DENND4A, DENND4B, DENND4C, DENND5A, DENND5B, DENND6A, DENND6B, DENR, DEPDC1, DEPDC1B, DEPDC4, DEPDC5, DEPDC7, DEPP1, DEPTOR, DERA,
DERL1, DERL2, DERL3, DERPC, DES, DESI1, DESI2, DET1, DEUP1, DEXI, DFFA, DFFB, DGAT1, DGAT2, DGCR2, DGCR6L, DGCR8, DGKA, DGKB, DGKD, DGKE, DGKG, DGKH, DGKI, DGKQ,
DGKZ, DGLUCY, DGUOK, DHCR24, DHCR7, DHDDS, DHDH, DHFR, DHFR2, DHODH, DHPS, DHRS1, DHRS11, DHRS12, DHRS13, DHRS2, DHRS3, DHRS4, DHRS4L2, DHRS7, DHRS7B, DHRS7C, DHRS9, DHRSX, DHTKD1,
DHX15, DHX16, DHX29, DHX30, DHX32, DHX33, DHX34, DHX35, DHX36, DHX37, DHX38, DHX40, DHX57, DHX58, DHX8, DHX9, DIABLO, DIAPH1, DIAPH2, DIAPH3, DICER1, DIDO1, DIMT1, DIO1, DIO2,
DIO3, DIP2A, DIP2B, DIP2C, DIPK1A, DIPK2A, DIPK2B, DIRAS1, DIRAS2, DIS3, DIS3L, DIS3L2, DISC1, DISP1, DISP2, DISP3, DIXDC1, DKC1, DKFZp434P228, DKK1, DKK3, DKKL1, DLAT, DLC1, DLD,
DLEC1, DLEU1, DLEU7, DLG1, DLG2, DLG3, DLG4, DLG5, DLGAP2, DLGAP3, DLGAP4, DLGAP5, DLK1, DLK2, DLL1, DLL3, DLL4, DLST, DLX1, DLX2, DLX3, DLX4, DLX5, DLX6, DMAC2,
DMAC2L, DMAP1, DMBX1, DMC1, DMD, DMGDH, DMKN, DMPK, DMRT1, DMRT2, DMRT3, DMRTA1, DMRTC2, DMTF1, DMTN, DMWD, DMXL1, DMXL2, DNA2, DNAAF1, DNAAF10, DNAAF11, DNAAF19, DNAAF2, DNAAF3,
DNAAF4, DNAAF5, DNAAF6, DNAAF8, DNAAF9, DNAH1, DNAH10, DNAH11, DNAH12, DNAH14, DNAH17, DNAH2, DNAH3, DNAH5, DNAH6, DNAH7, DNAH8, DNAH9, DNAI1, DNAI3, DNAI4, DNAI7, DNAJA1, DNAJA2, DNAJA3,
DNAJA4, DNAJB1, DNAJB11, DNAJB12, DNAJB13, DNAJB14, DNAJB2, DNAJB4, DNAJB5, DNAJB6, DNAJB7, DNAJB9, DNAJC1, DNAJC10, DNAJC11, DNAJC12, DNAJC13, DNAJC14, DNAJC16, DNAJC17, DNAJC18, DNAJC19, DNAJC2, DNAJC21, DNAJC22,
DNAJC24, DNAJC25, DNAJC25-GNG10, DNAJC27, DNAJC28, DNAJC3, DNAJC30, DNAJC4, DNAJC5, DNAJC5B, DNAJC6, DNAJC7, DNAJC8, DNAJC9, DNAL1, DNAL4, DNALI1, DNASE1, DNASE1L1, DNASE1L2, DNASE1L3, DNASE2, DND1, DNER, DNHD1,
DNLZ, DNM1, DNM1L, DNM2, DNM3, DNMBP, DNMT1, DNMT3A, DNMT3B, DNPEP, DNPH1, DNTTIP1, DNTTIP2, DOC2A, DOC2B, DOCK1, DOCK10, DOCK11, DOCK2, DOCK3, DOCK4, DOCK5, DOCK6, DOCK7, DOCK8,
DOCK9, DOHH, DOK1, DOK2, DOK3, DOK4, DOK7, DOLK, DOLPP1, DONSON, DOP1A, DOP1B, DORIP1, DOT1L, DPAGT1, DPCD, DPEP1, DPEP2, DPEP2NB, DPEP3, DPF1, DPF2, DPF3, DPH1, DPH2,
DPH3, DPH5, DPH6, DPH7, DPM1, DPM2, DPM3, DPP3, DPP4, DPP6, DPP7, DPP8, DPP9, DPPA4, DPY19L1, DPY19L2, DPY19L3, DPY19L4, DPY30, DPYD, DPYS, DPYSL2, DPYSL3, DPYSL4, DPYSL5,
DQX1, DR1, DRAM1, DRAM2, DRAP1, DRAXIN, DRC1, DRC10, DRC11L, DRC12, DRC2, DRC3, DRC4, DRC5, DRC7, DRC8, DRC9, DRD1, DRD2, DRD3, DRG1, DRG2, DRGX, DROSHA, DSC2,
DSCAM, DSCAML1, DSCC1, DSCR4, DSCR8, DSE, DSG1, DSG2, DSN1, DSP, DST, DSTN, DSTYK, DTD1, DTD2, DTL, DTNA, DTNB, DTNBP1, DTWD1, DTWD2, DTX1, DTX2, DTX3, DTX3L,
DTX4, DTYMK, DUOX1, DUOXA1, DUS1L, DUS2, DUS3L, DUS4L, DUSP1, DUSP10, DUSP11, DUSP12, DUSP13B, DUSP14, DUSP15, DUSP16, DUSP18, DUSP19, DUSP2, DUSP22, DUSP23, DUSP26, DUSP28, DUSP3, DUSP4,
DUSP5, DUSP6, DUSP7, DUSP8, DUSP9, DUT, DVL1, DVL2, DVL3, DXO, DYDC1, DYDC2, DYM, DYNC1H1, DYNC1I1, DYNC1I2, DYNC1LI1, DYNC1LI2, DYNC2H1, DYNC2I1, DYNC2I2, DYNC2LI1, DYNLL1, DYNLL2, DYNLRB1,
DYNLRB2, DYNLT1, DYNLT2, DYNLT2B, DYNLT3, DYNLT4, DYRK1A, DYRK1B, DYRK2, DYRK3, DYRK4, DYSF, DZANK1, DZIP1, DZIP1L, DZIP3, E2F1, E2F2, E2F3, E2F4, E2F5, E2F6, E2F7, E2F8, E4F1,
EAF1, EAF2, EAPP, EARS2, EBAG9, EBF1, EBF2, EBF3, EBF4, EBI3, EBNA1BP2, EBP, EBPL, ECD, ECE1, ECE2, ECH1, ECHDC1, ECHDC2, ECHDC3, ECHS1, ECI1, ECI2, ECM1, ECPAS,
ECRG4, ECSCR, ECSIT, ECT2, EDA, EDA2R, EDAR, EDARADD, EDC3, EDC4, EDDM13, EDEM1, EDEM2, EDEM3, EDF1, EDIL3, EDN1, EDN2, EDNRA, EDRF1, EEA1, EED, EEF1A1, EEF1A2, EEF1AKMT1,
EEF1AKMT2, EEF1AKMT3, EEF1AKMT4, EEF1AKMT4-ECE2, EEF1B2, EEF1D, EEF1E1, EEF1E1-BLOC1S5, EEF1G, EEF2, EEF2K, EEF2KMT, EEFSEC, EEIG1, EEIG2, EEPD1, EFCAB10, EFCAB11, EFCAB12, EFCAB13, EFCAB14, EFCAB5, EFCAB6, EFCAB7, EFCAB8,
EFCC1, EFEMP1, EFEMP2, EFHB, EFHC1, EFHC2, EFHD1, EFHD2, EFL1, EFNA1, EFNA2, EFNA3, EFNA4, EFNA5, EFNB1, EFNB2, EFNB3, EFR3A, EFR3B, EFS, EFTUD2, EGFL6, EGFL7, EGFL8, EGFLAM,
EGFR, EGLN1, EGLN2, EGLN3, EGR1, EGR2, EGR3, EGR4, EHBP1, EHBP1L1, EHD1, EHD2, EHD3, EHD4, EHF, EHHADH, EHMT1, EHMT2, EI24, EID1, EID2, EID2B, EIF1, EIF1AD, EIF1AX,
EIF1AY, EIF1B, EIF2A, EIF2AK1, EIF2AK2, EIF2AK3, EIF2AK4, EIF2B1, EIF2B2, EIF2B3, EIF2B4, EIF2B5, EIF2D, EIF2S1, EIF2S2, EIF2S3, EIF3A, EIF3B, EIF3D, EIF3E, EIF3F, EIF3G, EIF3H, EIF3I, EIF3J,
EIF3K, EIF3L, EIF3M, EIF4A1, EIF4A2, EIF4A3, EIF4B, EIF4E, EIF4E1B, EIF4E2, EIF4E3, EIF4EBP1, EIF4EBP2, EIF4EBP3, EIF4ENIF1, EIF4G1, EIF4G2, EIF4G3, EIF4H, EIF5, EIF5A, EIF5A2, EIF5B, EIF6, EIPR1,
ELAC1, ELAC2, ELANE, ELAPOR1, ELAPOR2, ELAVL1, ELAVL2, ELAVL3, ELAVL4, ELF1, ELF2, ELF3, ELF4, ELF5, ELFN1, ELFN2, ELK1, ELK3, ELK4, ELL, ELL2, ELL3, ELMO1, ELMO2, ELMO3,
ELMOD1, ELMOD2, ELMOD3, ELN, ELOA, ELOA2, ELOB, ELOC, ELOF1, ELOVL1, ELOVL2, ELOVL4, ELOVL5, ELOVL6, ELOVL7, ELP1, ELP2, ELP3, ELP4, ELP5, ELP6, EMB, EMC1, EMC10, EMC2,
EMC3, EMC4, EMC6, EMC7, EMC8, EMC9, EMD, EME1, EME2, EMG1, EMID1, EMILIN2, EML1, EML2, EML3, EML4, EML5, EML6, EMP1, EMP2, EMP3, EMSY, EMX1, EMX2, EN1,
EN2, ENAH, ENC1, ENDOD1, ENDOG, ENDOU, ENDOV, ENG, ENGASE, ENHO, ENKD1, ENKUR, ENO1, ENO2, ENO3, ENO4, ENOPH1, ENOSF1, ENOX1, ENOX2, ENPP1, ENPP2, ENPP3, ENPP4, ENPP5,
ENPP6, ENPP7, ENSA, ENTPD2, ENTPD4, ENTPD5, ENTPD6, ENTPD7, ENTPD8, ENTR1, ENTREP1, ENTREP2, ENTREP3, ENY2, EOGT, EOLA1, EOLA2, EP300, EP400, EP400P1, EPAS1, EPB41, EPB41L1, EPB41L2, EPB41L4A,
EPB41L4B, EPB41L5, EPB42, EPC1, EPC2, EPCAM, EPDR1, EPG5, EPHA1, EPHA10, EPHA2, EPHA3, EPHA4, EPHA5, EPHA6, EPHA7, EPHB1, EPHB2, EPHB3, EPHB4, EPHB6, EPHX1, EPHX2, EPHX4, EPM2A,
EPM2AIP1, EPN1, EPN2, EPN3, EPO, EPOP, EPOR, EPPIN, EPPK1, EPRS1, EPS15, EPS15L1, EPS8, EPS8L1, EPS8L2, EPS8L3, ERAL1, ERAP1, ERAS, ERBB2, ERBB3, ERBB4, ERBIN, ERC1, ERC2,
ERCC1, ERCC2, ERCC3, ERCC4, ERCC5, ERCC6, ERCC6L, ERCC6L2, ERCC8, EREG, ERF, ERFE, ERFL, ERG, ERG28, ERGIC1, ERGIC2, ERGIC3, ERH, ERI1, ERI2, ERI3, ERICH1, ERICH3, ERICH5,
ERICH6, ERLEC1, ERLIN1, ERLIN2, ERLN, ERMAP, ERMARD, ERMN, ERMP1, ERN1, ERN2, ERO1A, ERO1B, ERP27, ERP29, ERP44, ERRFI1, ERV3-1, ERVK3-1, ERVMER34-1, ERVV-1, ERVW-1, ESAM, ESCO1, ESCO2,
ESD, ESF1, ESM1, ESPL1, ESPN, ESPNL, ESR1, ESR2, ESRP1, ESRP2, ESRRA, ESRRB, ESRRG, ESS2, ESYT1, ESYT2, ESYT3, ETAA1, ETF1, ETFA, ETFB, ETFBKMT, ETFDH, ETFRF1, ETHE1,
ETNK1, ETNK2, ETNPPL, ETS1, ETS2, ETV1, ETV2, ETV3, ETV4, ETV5, ETV6, EVA1A, EVA1B, EVA1C, EVC, EVC2, EVI5, EVI5L, EVL, EVPL, EVPLL, EWSR1, EXD1, EXD2, EXD3,
EXO1, EXO5, EXOC1, EXOC1L, EXOC2, EXOC3, EXOC3L1, EXOC3L2, EXOC3L4, EXOC4, EXOC5, EXOC6, EXOC6B, EXOC7, EXOC8, EXOG, EXOSC1, EXOSC10, EXOSC2, EXOSC3, EXOSC4, EXOSC5, EXOSC6, EXOSC7, EXOSC8,
EXOSC9, EXPH5, EXT1, EXT2, EXTL1, EXTL2, EXTL3, EYA1, EYA2, EYA3, EYA4, EZH1, EZH2, EZR, F10, F11R, F12, F13A1, F2, F2R, F2RL1, F2RL2, F2RL3, F3, F5,
F7, F8, FA2H, FAABTP, FAAH, FAAH2, FAAP100, FAAP20, FAAP24, FABP1, FABP3, FABP5, FABP6, FADD, FADS1, FADS2, FADS3, FADS6, FAF1, FAF2, FAH, FAHD1, FAHD2A, FAIM, FAM107A,
FAM107B, FAM110A, FAM110B, FAM110C, FAM110D, FAM111A, FAM111B, FAM114A1, FAM114A2, FAM117A, FAM117B, FAM120A, FAM120A2P, FAM120AOS, FAM120B, FAM120C, FAM124A, FAM131A, FAM131B, FAM131C, FAM133A, FAM133B, FAM135A, FAM135B, FAM13A,
FAM13B, FAM13C, FAM149A, FAM149B1, FAM151A, FAM151B, FAM153B, FAM156A, FAM161A, FAM161B, FAM162A, FAM162B, FAM163A, FAM167A, FAM168A, FAM168B, FAM169A, FAM170A, FAM170B, FAM171A1, FAM171A2, FAM171B, FAM174A, FAM174B, FAM174C,
FAM177A1, FAM177B, FAM178B, FAM180A, FAM181A, FAM181B, FAM182B, FAM184A, FAM184B, FAM185A, FAM186A, FAM186B, FAM187A, FAM187B, FAM193A, FAM193B, FAM194C, FAM199X, FAM204A, FAM209A, FAM20A, FAM20B, FAM20C, FAM216A, FAM216B,
FAM217B, FAM218A, FAM219A, FAM219B, FAM220A, FAM221A, FAM221B, FAM222A, FAM222B, FAM227A, FAM227B, FAM228A, FAM228B, FAM229B, FAM234A, FAM234B, FAM237A, FAM240A, FAM240B, FAM241A, FAM241B, FAM24B, FAM25A, FAM25C, FAM25G,
FAM32A, FAM3A, FAM3B, FAM3C, FAM43A, FAM47E, FAM50A, FAM50B, FAM53A, FAM53B, FAM53C, FAM76A, FAM76B, FAM78A, FAM78B, FAM81A, FAM86B1, FAM86C1P, FAM89A, FAM89B, FAM8A1, FAM91A1, FAN1, FANCA, FANCB,
FANCC, FANCD2, FANCD2OS, FANCE, FANCG, FANCI, FANCL, FANCM, FANK1, FAR1, FAR2, FARP1, FARP2, FARS2, FARSA, FARSB, FAS, FASLG, FASN, FASTK, FASTKD1, FASTKD2, FASTKD3, FASTKD4, FASTKD5,
FAT1, FAT2, FAT3, FAT4, FATE1, FAU, FAXC, FAXDC2, FBF1, FBH1, FBL, FBLIM1, FBLL1, FBLN1, FBLN2, FBLN5, FBLN7, FBN3, FBP1, FBRS, FBRSL1, FBXL12, FBXL13, FBXL14, FBXL15,
FBXL16, FBXL17, FBXL18, FBXL19, FBXL2, FBXL20, FBXL3, FBXL4, FBXL5, FBXL6, FBXL7, FBXL8, FBXL9P, FBXO10, FBXO11, FBXO15, FBXO16, FBXO17, FBXO2, FBXO21, FBXO22, FBXO24, FBXO25, FBXO27, FBXO28,
FBXO3, FBXO30, FBXO31, FBXO32, FBXO33, FBXO34, FBXO36, FBXO38, FBXO39, FBXO4, FBXO41, FBXO42, FBXO43, FBXO44, FBXO45, FBXO46, FBXO47, FBXO48, FBXO5, FBXO6, FBXO7, FBXO8, FBXO9, FBXW11, FBXW2,
FBXW4, FBXW5, FBXW7, FBXW8, FBXW9, FCAMR, FCER2, FCF1, FCGR3A, FCGRT, FCHO1, FCHO2, FCHSD1, FCHSD2, FCMR, FCN1, FCN2, FCN3, FCRL4, FCRL6, FCRLA, FCRLB, FCSK, FDFT1, FDPS,
FDX1, FDX2, FDXACB1, FDXR, FECH, FEM1A, FEM1B, FEM1C, FEN1, FER, FER1L5, FERD3L, FERMT1, FERMT2, FERMT3, FERRY3, FES, FEV, FEZ1, FEZ2, FEZF1, FFAR2, FGA, FGD1, FGD2,
FGD3, FGD4, FGD5, FGD6, FGF1, FGF10, FGF11, FGF12, FGF13, FGF14, FGF16, FGF17, FGF18, FGF19, FGF22, FGF23, FGF5, FGF7, FGF8, FGF9, FGFBP2, FGFR1, FGFR1OP2, FGFR2, FGFR3,
FGFR4, FGFRL1, FGGY, FGL1, FGR, FH, FHAD1, FHDC1, FHIP1A, FHIP1B, FHIP2A, FHIP2B, FHIT, FHL1, FHL2, FHL3, FHOD1, FHOD3, FIBCD1, FIBP, FICD, FIG4, FIGN, FIGNL1, FIGNL2,
FILIP1, FILIP1L, FIMP1, FIP1L1, FIRRM, FIS1, FITM2, FIZ1, FJX1, FKBP10, FKBP11, FKBP14, FKBP15, FKBP1A, FKBP1B, FKBP2, FKBP3, FKBP4, FKBP5, FKBP6, FKBP7, FKBP8, FKBP9, FKBPL, FKRP,
FKSG49, FKTN, FLACC1, FLAD1, FLCN, FLG, FLI1, FLII, FLNA, FLNB, FLNC, FLOT1, FLOT2, FLRT2, FLRT3, FLT1, FLT3, FLT3LG, FLT4, FLVCR1, FLVCR2, FLYWCH1, FLYWCH2, FMC1, FMN1,
FMN2, FMNL1, FMNL2, FMNL3, FMO1, FMO2, FMO4, FMO5, FMOD, FMR1, FMR1NB, FN1, FN3K, FN3KRP, FNBP1, FNBP1L, FNBP4, FNDC1, FNDC10, FNDC11, FNDC3A, FNDC3B, FNDC4, FNDC5, FNDC8,
FNIP1, FNIP2, FNTA, FNTB, FOLR1, FOLR2, FOLR3, FOS, FOSB, FOSL1, FOSL2, FOXA1, FOXA2, FOXA3, FOXB1, FOXB2, FOXC1, FOXC2, FOXD1, FOXD3, FOXE1, FOXF1, FOXF2, FOXG1, FOXH1,
FOXI1, FOXI2, FOXI3, FOXJ1, FOXJ2, FOXJ3, FOXK1, FOXK2, FOXL1, FOXL2, FOXL2NB, FOXM1, FOXN1, FOXN2, FOXN3, FOXO1, FOXO3, FOXO4, FOXO6, FOXP1, FOXP2, FOXP3, FOXP4, FOXQ1, FOXRED1,
FOXRED2, FOXS1, FPGS, FPGT, FPR1, FRA10AC1, FRAS1, FRAT1, FRAT2, FREM1, FREM2, FREY1, FRG1, FRK, FRMD1, FRMD3, FRMD4A, FRMD4B, FRMD5, FRMD6, FRMD7, FRMD8, FRMPD1, FRMPD2, FRMPD3,
FRMPD4, FRRS1, FRS2, FRS3, FRY, FRYL, FSAF1, FSBP, FSCN1, FSCN2, FSCN3, FSD1, FSD1L, FSHR, FSIP1, FSIP2, FST, FSTL3, FSTL4, FSTL5, FTCD, FTCDNL1, FTH1, FTHL17, FTL,
FTO, FTSJ1, FTSJ3, FUBP1, FUBP3, FUCA1, FUCA2, FUNDC1, FUNDC2, FUOM, FURIN, FUS, FUT1, FUT2, FUT4, FUT6, FUT8, FUT9, FUZ, FXN, FXR1, FXR2, FXYD2, FXYD3, FXYD4,
FXYD5, FXYD6, FXYD7, FYB1, FYB2, FYCO1, FYN, FYRD1, FYTTD1, FZD1, FZD10, FZD2, FZD3, FZD4, FZD5, FZD6, FZD7, FZD8, FZD9, FZR1, G0S2, G2E3, G3BP1, G3BP2, G6PC2,
G6PC3, G6PD, GAA, GAB1, GAB3, GAB4, GABARAP, GABARAPL1, GABARAPL2, GABBR1, GABBR2, GABPA, GABPB1, GABPB2, GABRA1, GABRA3, GABRA5, GABRA6, GABRB3, GABRE, GABRG2, GABRP, GABRQ, GABRR1, GABRR2,
GAD1, GAD2, GADD45A, GADD45B, GADD45G, GADD45GIP1, GADL1, GAK, GAL, GAL3ST1, GAL3ST2, GAL3ST4, GALC, GALE, GALK1, GALK2, GALM, GALNS, GALNT1, GALNT10, GALNT11, GALNT12, GALNT13, GALNT14, GALNT15,
GALNT16, GALNT18, GALNT2, GALNT3, GALNT4, GALNT5, GALNT6, GALNT7, GALNT8, GALNT9, GALNTL5, GALNTL6, GALR2, GALR3, GALT, GAMT, GAN, GANAB, GANC, GAP43, GAPDH, GAPDHS, GAPVD1, GAR1, GAREM1,
GAREM2, GARIN1B, GARIN2, GARIN5A, GARNL3, GARRE1, GARS1, GART, GAS1, GAS2, GAS2L1, GAS2L3, GAS6, GAS7, GASK1A, GASK1B, GAST, GATA1, GATA2, GATA3, GATA4, GATA5, GATA6, GATAD1, GATAD2A,
GATAD2B, GATB, GATC, GATD1, GATD3B, GATM, GBA1, GBA2, GBF1, GBP5, GBX1, GBX2, GCA, GCAT, GCC1, GCC2, GCDH, GCFC2, GCG, GCGR, GCH1, GCHFR, GCK, GCKR, GCLC,
GCLM, GCM1, GCM2, GCN1, GCNA, GCNT1, GCNT2, GCNT3, GCNT7, GCSAM, GCSH, GDAP1, GDAP1L1, GDAP2, GDE1, GDF10, GDF11, GDF15, GDF5, GDF5-AS1, GDF6, GDF9, GDI1, GDI2, GDNF,
GDPD1, GDPD2, GDPD3, GDPD4, GDPD5, GDPGP1, GEM, GEMIN2, GEMIN4, GEMIN5, GEMIN6, GEMIN7, GEMIN8, GEN1, GET1, GET3, GET4, GFAP, GFER, GFI1, GFI1B, GFM1, GFM2, GFOD1, GFOD2,
GFPT1, GFPT2, GFRA1, GFRA2, GFRA3, GFRA4, GFUS, GFY, GGA1, GGA2, GGA3, GGACT, GGCT, GGCX, GGH, GGN, GGNBP2, GGPS1, GGT1, GGT6, GGT7, GH1, GH2, GHDC, GHITM,
GHR, GHRHR, GHRL, GHSR, GID4, GID8, GIGYF1, GIGYF2, GIMAP1, GIMAP1-GIMAP5, GIMAP8, GIMD1, GIN1, GINM1, GINS1, GINS2, GINS3, GINS4, GIP, GIPC1, GIPC2, GIPR, GIT1, GIT2, GJA1,
GJA3, GJA5, GJB1, GJB2, GJB3, GJB4, GJB7, GJC2, GJC3, GJD2, GJE1, GK, GK5, GKAP1, GLA, GLB1, GLB1L, GLB1L2, GLB1L3, GLCCI1, GLCE, GLDC, GLDN, GLE1, GLG1,
GLI1, GLI2, GLI3, GLI4, GLIPR1L1, GLIPR1L2, GLIPR2, GLIS1, GLIS2, GLIS3, GLMN, GLMP, GLO1, GLOD4, GLOD5, GLP2R, GLRA1, GLRA2, GLRA3, GLRX, GLRX2, GLRX3, GLRX5, GLS, GLS2,
GLT6D1, GLT8D1, GLT8D2, GLTP, GLTPD2, GLUD1, GLUD2, GLUL, GLYAT, GLYATL1, GLYATL2, GLYCTK, GLYR1, GM2A, GMCL1, GMDS, GMEB1, GMEB2, GMFB, GMFG, GMIP, GMNC, GMNN, GMPPA, GMPPB,
GMPR, GMPR2, GMPS, GNA11, GNA12, GNA13, GNA14, GNA15, GNAI2, GNAI3, GNAL, GNAO1, GNAQ, GNAS, GNAT1, GNAT2, GNAZ, GNB1, GNB1L, GNB2, GNB4, GNB5, GNE, GNG12, GNG13,
GNG2, GNG3, GNG4, GNG5, GNG7, GNGT1, GNGT2, GNL1, GNL2, GNL3, GNL3L, GNLY, GNMT, GNPAT, GNPDA1, GNPDA2, GNPNAT1, GNPTAB, GNPTG, GNS, GOLGA1, GOLGA2, GOLGA3, GOLGA4, GOLGA5,
GOLGA6A, GOLGA7, GOLGA7B, GOLGA8B, GOLGB1, GOLIM4, GOLM1, GOLM2, GOLPH3, GOLPH3L, GOLT1A, GOLT1B, GON4L, GON7, GOPC, GORAB, GORASP1, GORASP2, GOSR1, GOSR2, GOT1, GOT1L1, GOT2, GP1BB, GP2,
GP6, GP9, GPA33, GPAA1, GPALPP1, GPAM, GPANK1, GPAT3, GPAT4, GPATCH11, GPATCH2, GPATCH2L, GPATCH3, GPATCH4, GPATCH8, GPBAR1, GPBP1, GPBP1L1, GPC1, GPC2, GPC3, GPC4, GPC5, GPC6, GPCPD1,
GPD1, GPD1L, GPD2, GPER1, GPHA2, GPHN, GPHRA, GPHRB, GPI, GPIHBP1, GPKOW, GPLD1, GPM6A, GPM6B, GPN1, GPN2, GPN3, GPNMB, GPR101, GPR107, GPR108, GPR119, GPR12, GPR132, GPR135,
GPR137, GPR137B, GPR137C, GPR139, GPR143, GPR146, GPR148, GPR149, GPR153, GPR155, GPR156, GPR157, GPR158, GPR15LG, GPR160, GPR162, GPR17, GPR173, GPR174, GPR176, GPR180, GPR183, GPR19, GPR20, GPR21,
GPR22, GPR27, GPR3, GPR31, GPR34, GPR35, GPR37, GPR37L1, GPR39, GPR4, GPR52, GPR6, GPR61, GPR62, GPR63, GPR68, GPR82, GPR85, GPRASP1, GPRASP2, GPRASP3, GPRC5A, GPRC5B, GPRC5C, GPRIN1,
GPRIN2, GPRIN3, GPS1, GPS2, GPSM1, GPSM2, GPSM3, GPT, GPT2, GPX1, GPX2, GPX3, GPX4, GPX5, GPX6, GPX7, GPX8, GRAMD1A, GRAMD1B, GRAMD1C, GRAMD2A, GRAMD2B, GRAMD4, GRAP2, GRB10,
GRB14, GRB2, GRB7, GREB1, GREB1L, GRHL1, GRHL2, GRHL3, GRHPR, GRIA2, GRID1, GRID2, GRIFIN, GRIK2, GRIK3, GRIK4, GRIK5, GRIN1, GRIN2A, GRIN2B, GRIN2C, GRIN3B, GRINA, GRIP1, GRIP2,
GRIPAP1, GRK1, GRK2, GRK3, GRK4, GRK5, GRK6, GRK7, GRM1, GRM2, GRM3, GRM4, GRM6, GRM7, GRM8, GRN, GRPEL1, GRPEL2, GRPR, GRSF1, GRTP1, GRWD1, GSAP, GSC, GSDMA,
GSDMB, GSDMD, GSDME, GSE1, GSG1, GSG1L, GSK3A, GSK3B, GSKIP, GSN, GSPT1, GSR, GSS, GSTA3, GSTA4, GSTCD, GSTK1, GSTM2, GSTM3, GSTM4, GSTM5, GSTO1, GSTO2, GSTP1, GSTT4,
GSTZ1, GSX1, GTF2A1, GTF2A1L, GTF2A2, GTF2B, GTF2E1, GTF2E2, GTF2F1, GTF2F2, GTF2H1, GTF2H2C, GTF2H3, GTF2H4, GTF2H5, GTF2I, GTF2IRD1, GTF3A, GTF3C1, GTF3C2, GTF3C3, GTF3C4, GTF3C5, GTF3C6, GTPBP1,
GTPBP10, GTPBP2, GTPBP3, GTPBP4, GTPBP6, GTPBP8, GTSE1, GTSF1, GTSF1L, GUCA1A, GUCA1B, GUCA2A, GUCA2B, GUCD1, GUCY1A1, GUCY1A2, GUCY1B1, GUF1, GUK1, GULP1, GUSB, GVQW3, GXYLT1, GXYLT2, GYG1,
GYG2, GYS1, GZF1, GZMM, H1-0, H1-1, H1-10, H1-2, H1-3, H1-4, H1-5, H1-8, H2AC1, H2AC11, H2AC12, H2AC14, H2AC18, H2AC20, H2AC21, H2AC25, H2AC4, H2AC6, H2AC7, H2AJ, H2AX,
H2AZ1, H2AZ2, H2BC11, H2BC12, H2BC13, H2BC15, H2BC17, H2BC18, H2BC21, H2BC26, H2BC3, H2BC4, H2BC5, H2BC9, H2BW1, H3-3A, H3-4, H3C1, H4C1, H6PD, HAAO, HABP2, HABP4, HACD1, HACD2,
HACD3, HACE1, HACL1, HACL2, HADH, HADHA, HADHB, HAGH, HAGHL, HAMP, HAO2, HAP1, HAPLN1, HAPLN2, HAPLN3, HAPLN4, HAPSTR1, HARBI1, HARS1, HARS2, HAS1, HAS2, HASPIN, HAT1, HAUS1,
HAUS2, HAUS3, HAUS4, HAUS5, HAUS6, HAUS7, HAUS8, HAVCR2, HAX1, HBA1, HBB, HBE1, HBEGF, HBG2, HBM, HBP1, HBQ1, HBS1L, HBZ, HCAR1, HCAR2, HCCS, HCFC1, HCFC1R1, HCFC2,
HCK, HCLS1, HCN1, HCN2, HCN3, HCN4, HCRTR1, HCST, HDAC1, HDAC10, HDAC11, HDAC2, HDAC3, HDAC4, HDAC5, HDAC6, HDAC7, HDAC8, HDAC9, HDC, HDDC2, HDDC3, HDGF, HDGFL2, HDGFL3,
HDHD2, HDHD3, HDHD5, HDIP1, HDLBP, HDX, HEATR1, HEATR3, HEATR4, HEATR5A, HEATR5B, HEATR6, HEBP1, HEBP2, HECA, HECTD1, HECTD2, HECTD3, HECTD4, HECW1, HECW2, HEG1, HELB, HELQ, HELZ,
HELZ2, HEMGN, HEMK1, HEMK2, HENMT1, HEPACAM, HEPACAM2, HEPH, HERC1, HERC3, HERC4, HERC5, HERC6, HERPUD1, HERPUD2, HES1, HES2, HES3, HES4, HES6, HES7, HESX1, HEXA, HEXB, HEXD,
HEXIM1, HEXIM2, HEY1, HEY2, HEYL, HFE, HFM1, HGD, HGF, HGFAC, HGH1, HGS, HGSNAT, HHAT, HHATL, HHEX, HHIPL2, HIBADH, HIBCH, HIC1, HID1, HIF1A, HIF1AN, HIF3A, HIGD1A,
HIGD1B, HIGD1C, HIGD2A, HIGD2B, HIKESHI, HILPDA, HINFP, HINT1, HINT2, HINT3, HIP1, HIP1R, HIPK1, HIPK2, HIPK3, HIPK4, HIRA, HIRIP3, HIVEP1, HIVEP2, HIVEP3, HJURP, HJV, HK1, HK2,
HK3, HKDC1, HLA-A, HLA-B, HLA-C, HLA-DMA, HLA-DMB, HLA-DOA, HLA-DPA1, HLA-DQA1, HLA-DRA, HLA-DRB1, HLA-DRB5, HLA-F, HLCS, HLF, HLTF, HLX, HM13, HMBOX1, HMBS, HMCES, HMCN1, HMCN2, HMG20A,
HMG20B, HMGA1, HMGA2, HMGB1, HMGB2, HMGB3, HMGB4, HMGCL, HMGCLL1, HMGCR, HMGCS1, HMGCS2, HMGN1, HMGN2, HMGN3, HMGN4, HMGN5, HMGXB3, HMGXB4, HMHB1, HMMR, HMOX1, HMOX2, HMSD, HMX2,
HMX3, HNF1A, HNF4A, HNF4G, HNMT, HNRNPA0, HNRNPA1, HNRNPA2B1, HNRNPA3, HNRNPAB, HNRNPC, HNRNPD, HNRNPDL, HNRNPF, HNRNPH1, HNRNPH2, HNRNPH3, HNRNPK, HNRNPL, HNRNPLL, HNRNPM, HNRNPR, HNRNPU, HNRNPUL1, HNRNPUL2,
HNRNPUL2-BSCL2, HOATZ, HOGA1, HOMER1, HOMER2, HOMER3, HOMEZ, HOOK1, HOOK2, HOOK3, HOPX, HORMAD1, HOXA1, HOXA10, HOXA11, HOXA13, HOXA2, HOXA4, HOXA5, HOXA6, HOXA7, HOXA9, HOXB1, HOXB13, HOXB2,
HOXB3, HOXB5, HOXB6, HOXB9, HOXC10, HOXC12, HOXC13, HOXC4, HOXC5, HOXC6, HOXC8, HOXC9, HOXD1, HOXD10, HOXD11, HOXD12, HOXD3, HOXD8, HP1BP3, HPCA, HPCAL1, HPCAL4, HPD, HPDL, HPF1,
HPGD, HPN, HPRT1, HPS1, HPS3, HPS4, HPS5, HPS6, HPSE, HPSE2, HPX, HR, HRAS, HRC, HRCT1, HRH1, HRH2, HRH3, HRK, HROB, HS1BP3, HS2ST1, HS3ST1, HS3ST2, HS3ST3A1,
HS3ST3B1, HS3ST4, HS3ST5, HS6ST1, HS6ST3, HSBP1, HSBP1L1, HSCB, HSD11B1L, HSD11B2, HSD17B1, HSD17B10, HSD17B11, HSD17B12, HSD17B14, HSD17B2, HSD17B3, HSD17B4, HSD17B6, HSD17B7, HSD17B8, HSD3B7, HSDL1, HSDL2, HSF1,
HSF2, HSF2BP, HSF4, HSH2D, HSP90AA1, HSP90AB1, HSP90B1, HSPA12A, HSPA13, HSPA14, HSPA1A, HSPA1B, HSPA1L, HSPA2, HSPA4, HSPA4L, HSPA5, HSPA6, HSPA8, HSPA9, HSPB1, HSPB3, HSPB6, HSPB7, HSPB8,
HSPB9, HSPBAP1, HSPBP1, HSPD1, HSPE1, HSPE1-MOB4, HSPG2, HSPH1, HTATIP2, HTATSF1, HTD2, HTR1A, HTR1B, HTR1E, HTR3A, HTR3B, HTR5A, HTR6, HTR7, HTRA1, HTRA2, HTRA4, HTT, HUNK, HUS1,
HUWE1, HVCN1, HYAL2, HYAL3, HYCC1, HYCC2, HYI, HYKK, HYLS1, HYOU1, IAH1, IARS1, IARS2, IBA57, IBTK, ICA1, ICA1L, ICAM1, ICAM2, ICAM3, ICAM4, ICAM5, ICE1, ICE2, ICMT,
ICOS, ID1, ID2, ID3, ID4, IDE, IDH1, IDH2, IDH3A, IDH3B, IDH3G, IDI1, IDNK, IDS, IDUA, IER2, IER3, IER3IP1, IER5, IER5L, IFFO1, IFFO2, IFI16, IFI27L1, IFI27L2,
IFI30, IFI35, IFI44L, IFI6, IFIH1, IFIT1, IFIT2, IFIT5, IFITM1, IFITM10, IFITM2, IFITM3, IFNAR1, IFNAR2, IFNB1, IFNGR1, IFNGR2, IFNLR1, IFRD1, IFRD2, IFT122, IFT140, IFT172, IFT20, IFT22,
IFT25, IFT27, IFT38, IFT43, IFT46, IFT52, IFT54, IFT56, IFT57, IFT70A, IFT70B, IFT74, IFT80, IFT81, IFT88, IFTAP, IGBP1, IGDCC3, IGDCC4, IGF1R, IGF2, IGF2BP1, IGF2BP2, IGF2BP3, IGF2R,
IGFALS, IGFBP1, IGFBP2, IGFBP3, IGFBP4, IGFBP5, IGFBP6, IGFBP7, IGFBPL1, IGFL2, IGFL3, IGFL4, IGFLR1, IGFN1, IGHA2, IGHD3-10, IGHD3-3, IGHD3-9, IGHMBP2, IGHV1-2, IGHV1-24, IGHV1-3, IGHV1-45, IGHV1-46, IGHV1-58,
IGHV3-16, IGHV3-35, IGHV3-73, IGHV7-81, IGKV2D-40, IGKV3D-20, IGKV6-21, IGKV6D-41, IGLJ1, IGLJ3, IGLJ5, IGLJ6, IGLJ7, IGLL1, IGLL5, IGLV1-36, IGLV1-40, IGLV1-44, IGLV1-47, IGLV1-51, IGLV10-54, IGLV11-55, IGLV2-18, IGLV2-23, IGLV2-33,
IGLV3-1, IGLV3-10, IGLV3-12, IGLV3-16, IGLV3-19, IGLV3-21, IGLV3-27, IGLV3-32, IGLV3-9, IGLV4-3, IGLV4-69, IGLV5-52, IGLV6-57, IGLV8-61, IGLV9-49, IGSF10, IGSF11, IGSF22, IGSF23, IGSF3, IGSF6, IGSF8, IGSF9, IGSF9B, IHH,
IK, IKBIP, IKBKB, IKBKE, IKBKG, IKZF1, IKZF2, IKZF3, IKZF4, IKZF5, IL10RA, IL10RB, IL11, IL11RA, IL12A, IL12B, IL12RB1, IL12RB2, IL13, IL13RA1, IL13RA2, IL15, IL15RA, IL16, IL17B,
IL17C, IL17D, IL17RA, IL17RB, IL17RC, IL17RD, IL17RE, IL18BP, IL18R1, IL18RAP, IL19, IL1A, IL1R1, IL1R2, IL1RAP, IL1RAPL1, IL1RAPL2, IL1RN, IL20, IL20RA, IL21R, IL23A, IL23R, IL24, IL25,
IL26, IL27, IL27RA, IL2RA, IL2RB, IL2RG, IL3, IL32, IL33, IL34, IL36G, IL36R, IL36RN, IL38, IL4, IL40, IL4I1, IL4R, IL5, IL5RA, IL6R, IL6ST, IL7, IL7R, IL9,
ILDR1, ILDR2, ILF2, ILF3, ILK, ILKAP, ILRUN, IMMP1L, IMMP2L, IMMT, IMP3, IMP4, IMPA1, IMPA2, IMPACT, IMPDH1, IMPDH2, IMPG1, INA, INAFM1, INAFM2, INAVA, INCA1, INCENP, INF2,
ING1, ING2, ING3, ING4, ING5, INHA, INHBA, INHBB, INIP, INKA1, INKA2, INO80, INO80B, INO80B-WBP1, INO80C, INO80D, INO80E, INPP1, INPP4A, INPP4B, INPP5A, INPP5B, INPP5D, INPP5E, INPP5F,
INPP5J, INPP5K, INPPL1, INS, INS-IGF2, INSC, INSIG1, INSIG2, INSL6, INSM2, INSR, INSRR, INSYN2A, INSYN2B, INTS1, INTS10, INTS11, INTS12, INTS13, INTS14, INTS15, INTS2, INTS3, INTS4, INTS5,
INTS6, INTS6L, INTS7, INTS8, INTS9, INTU, INVS, IP6K1, IP6K2, IPCEF1, IPMK, IPO11, IPO13, IPO4, IPO5, IPO7, IPO8, IPO9, IPPK, IQANK1, IQCB1, IQCC, IQCE, IQCF5, IQCH,
IQCJ, IQCJ-SCHIP1, IQCK, IQCN, IQGAP1, IQGAP2, IQGAP3, IQSEC1, IQSEC2, IQSEC3, IQUB, IRAG2, IRAK1, IRAK1BP1, IRAK2, IRAK3, IRAK4, IREB2, IRF1, IRF2, IRF2BP1, IRF2BP2, IRF2BPL, IRF3, IRF4,
IRF5, IRF6, IRF7, IRF8, IRF9, IRGM, IRGQ, IRS1, IRS2, IRS4, IRX1, IRX2, IRX2-DT, IRX3, IRX4, IRX5, IRX6, ISCA1, ISCA2, ISCU, ISG15, ISG20, ISG20L2, ISL1, ISL2,
ISLR, ISLR2, ISM1, ISM2, ISOC1, ISOC2, IST1, ISY1, ISYNA1, ITCH, ITFG1, ITFG2, ITGA1, ITGA10, ITGA11, ITGA2, ITGA2B, ITGA3, ITGA4, ITGA5, ITGA6, ITGA7, ITGA8, ITGA9, ITGAE,
ITGAL, ITGAV, ITGAX, ITGB1, ITGB1BP1, ITGB2, ITGB3, ITGB3BP, ITGB4, ITGB5, ITGB6, ITGB7, ITGB8, ITIH1, ITIH3, ITIH4, ITIH5, ITIH6, ITK, ITLN2, ITM2A, ITM2B, ITM2C, ITPA, ITPK1

Transcription factor: ZNF143 (zinc finger protein 143)
